# Wnt signaling, non-canonical pathway

Organism: Mus musculus
Source: Rat Genome Database Pathway Ontology annotations
Evidence codes: IMP mutant phenotype; ISO sequence orthology

The non-canonical Wnt signaling pathway groups the various Wnt signaling routes that are beta-catenin-independent.

Genes annotated directly (2):
- Tmem67 (transmembrane protein 67): IMP PMID:26035863
- Wnt7a (WNT family member 7A): ISO PMID:18567805

Genes annotated directly: ISO from PID (32):
Arrb2, Camk2a, Cdc42, Chd7, Csnk1a1, Cthrc1, Daam1, Dvl1, Dvl2, Dvl3, Flna, Fzd2, Fzd5, Fzd6, Fzd7, Map3k7, Mapk10, Mapk8, Mapk9, Nfatc2, Nlk, Pparg, Prkcz, Rac1, Rhoa,
Rock1, Ror2, Setdb1, Tab1, Tab2, Wnt5a, Yes1

Further genes annotated to more specific terms (10):
- Celsr1 (cadherin, EGF LAG seven-pass G-type receptor 1)
- Fzd3 (frizzled class receptor 3)
- Fzd9 (frizzled class receptor 9)
- Prickle1 (prickle planar cell polarity protein 1)
- Prickle2 (prickle planar cell polarity protein 2)
- Ptk7 (PTK7 protein tyrosine kinase 7)
- Scrib (scribbled planar cell polarity)
- Vangl2 (VANGL planar cell polarity 2)
- Wnt11 (WNT family member 11)
- Wnt7b (WNT family member 7B)

Identifier: PW:0000597
Parent terms: is a Wnt signaling pathway
Child terms with annotated genes: the Wnt/calcium signaling pathway (1); Wnt signaling, the planar cell polarity pathway (16)
